Structure: AB
Species: Caenorhabditis elegans
Database: Alliance of Genome Resources curated wild-type expression
Description: Embryonic founder cell
Identifier: WBbt:0004015
Parent terms: is a somatic blastomere

Genes expressed here (42):
- gpd-2 (Glyceraldehyde-3-phosphate dehydrogenase 2): (Nematoda Life Stage, RNA in situ) PMID:25875092
- tres-1 (Treslin STD domain-containing protein): (Nematoda Life Stage, in situ reporter) PMID:33320862
- era-1 (Embryonic mRna (mRNA) Anterior): (Nematoda Life Stage, in situ reporter) PMID:25821955; (Nematoda Life Stage, RNA in situ) PMID:25821955
- par-6 (Partitioning defective protein 6): (Nematoda Life Stage, immunohistochemistry) PMID:9834192
- unc-59 (Septin): (Nematoda Life Stage, expression assay) PMID:32550451
- plk-1 (Serine/threonine-protein kinase plk-1): (Nematoda Life Stage, expression assay) PMID:29065307
- oma-2 (CCCH-type zinc finger protein oma-2): (Nematoda Life Stage, immunohistochemistry) PMID:12781695
- bub-1 (Mitotic checkpoint serine/threonine-protein kinase bub-1): (Nematoda Life Stage, in situ reporter) PMID:11997343
- glp-1 (glp-1/Notch intracellular domain): (Nematoda Life Stage, immunohistochemistry) PMID:8168128
- mex-6 (Zinc finger protein mex-6): (Nematoda Life Stage, in situ reporter) PMID:17028349
- cyb-3 (G2/mitotic-specific cyclin-B3): (4-cell embryo Ce, immunohistochemistry) PMID:32550359; (2-cell embryo Ce, immunohistochemistry) PMID:32550359
- neg-1 (Negative Effect on Gut development): (Nematoda Life Stage, RNA in situ) PMID:25875092; (4-cell embryo Ce, in situ reporter) PMID:26096734; 1 more
- mrg-1 (Mortality factor related protein 1): (Nematoda Life Stage, immunohistochemistry) PMID:17215300
- set-3 (SET domain-containing protein 3): (Nematoda Life Stage, RNA in situ) PMID:25875092
- pir-2 (TYR_PHOSPHATASE_2 domain-containing protein;putative tyrosine-protein phosphatase pir-2): (Nematoda Life Stage, in situ reporter) PMID:11997343
- oma-1 (CCCH-type zinc finger protein oma-1): (Nematoda Life Stage, immunohistochemistry) PMID:12781695; (Nematoda Life Stage, in situ reporter) PMID:12781695
- mix-1 (Mitotic chromosome and X-chromosome-associated protein mix-1): (Nematoda Life Stage, immunohistochemistry) PMID:9458050
- gld-1 (Female germline-specific tumor suppressor gld-1): (Nematoda Life Stage, RNA in situ) PMID:8948583
- mex-3 (Growth-regulating factor;K Homology domain-containing protein): (Nematoda Life Stage, immunohistochemistry) PMID:9367437; (Nematoda Life Stage, immunohistochemistry) PMID:8861905; 1 more
- par-3 (PDZ domain-containing protein;Partitioning defective protein 3): (Nematoda Life Stage, immunohistochemistry) PMID:8521491
- klp-16 (Kinesin motor domain-containing protein): (Nematoda Life Stage, RNA in situ) PMID:10722848
- plp-1 (Transcriptional activator plp-1): (Nematoda Life Stage, immunohistochemistry) PMID:19084000
- hcp-1 (HoloCentric chromosome binding Protein): (Nematoda Life Stage, immunohistochemistry) PMID:10545493
- sun-1 (Sun domain-containing protein 1): (Nematoda Life Stage, immunohistochemistry) PMID:15100407
- ooc-5 (Torsin-like protein): (Nematoda Life Stage, immunohistochemistry) PMID:11714689
- B0495.7 (Putative endoplasmic reticulum metallopeptidase 1-A): (Nematoda Life Stage, RNA in situ) PMID:25875092
- inx-3 (Innexin-3): (Nematoda Life Stage, immunohistochemistry) PMID:12679112
- sld-2 (Ribosome biogenesis protein NOP53): (Nematoda Life Stage, in situ reporter) PMID:33320862; (Nematoda Life Stage, immunohistochemistry) PMID:33320862
- scc-1 (Sister chromatid cohesion protein 1): (Nematoda Life Stage, immunohistochemistry) PMID:12808038
- mes-3 (Polycomb protein mes-3): (Nematoda Life Stage, immunohistochemistry) PMID:11729149
- wrm-1 (Armadillo repeat-containing protein wrm-1): (Nematoda Life Stage, in situ reporter) PMID:16077004
- spn-4 (RRM domain-containing protein): (Nematoda Life Stage, RNA in situ) PMID:12702662; (Nematoda Life Stage, immunohistochemistry) PMID:12702662
- skn-1 (BZIP domain-containing protein;Protein skinhead-1): (Nematoda Life Stage, immunohistochemistry) PMID:8348611
- ftt-2 (14-3-3 domain-containing protein;14-3-3-like protein 2): (Nematoda Life Stage, RNA in situ) PMID:9171285
- nhr-2 (Nuclear hormone receptor family member nhr-2): (Nematoda Life Stage, immunohistochemistry) PMID:9133437
- hlh-2 (Helix-loop-helix protein hlh-2): (Nematoda Life Stage, immunohistochemistry) PMID:9187144
- tes-1 (uncharacterized protein): (Nematoda Life Stage, RNA in situ) PMID:25875092
- gpa-16 (Guanine nucleotide-binding protein alpha-16 subunit): (Nematoda Life Stage, RNA in situ) PMID:12702662
- pos-1 (RNA-binding protein pos-1): (Nematoda Life Stage, RNA in situ) PMID:9834181; (Nematoda Life Stage, immunohistochemistry) PMID:9834181
- pal-1 (Homeobox protein pal-1): (Nematoda Life Stage, RNA in situ) PMID:8861906
- dnc-1 (Dynactin subunit 1;Dynein associated protein domain-containing protein): (Nematoda Life Stage, immunohistochemistry) PMID:9778526
- apx-1 (Anterior pharynx in excess protein 1;Delta-like protein;EGF-like domain-containing protein): (Nematoda Life Stage, RNA in situ) PMID:8674418
